# Q fever

Organism: Saccharomyces cerevisiae S288C
Source: Alliance of Genome Resources disease annotations
Evidence codes: IEA electronic annotation

A primary bacterial infectious disease that is a zoonotic infectious disease affecting multiple organs, has material basis in Coxiella burnetii, which is transmitted by inhalation of air contaminated by barnyard dust containing dried placental material, birth fluids, or excreta of infected herd animals, transmitted by ingestion of contaminated milk, transmitted by tick bites and transmitted by contact with infected person. The infection has symptom fever, has symptom headache, has symptom cough, has symptom pleuritic chest pain, has symptom myalgia and has symptom arthralgia.

Associated genes (1):
- AAH1 (adenine deaminase): marker via orthology, IEA based on ADA (Hsa)

Identifier: DOID:11100
Synonyms: Acute Q Fever; Acute Q Fevers; Chronic Q Fever; Chronic Q Fevers; Coxiella burnetii Fever; Coxiella burnetii Fevers
Parent terms: is a primary bacterial infectious disease; is a Gram-Negative Bacterial Infections
